Organism: Homo sapiens
Source: Alliance of Genome Resources disease annotations
Evidence codes: IAGP association of genotype and phenotype; IDA direct assay; IEP expression pattern; IMP mutant phenotype

Associated genes (59):
- ADAM9 (ADAM metallopeptidase domain 9): marker, IEP PMID:19473694
- BIRC5 (baculoviral IAP repeat containing 5): marker, IEP PMID:17877643; IEP PMID:17890889 | implicated, IDA PMID:17364499
- CA9 (carbonic anhydrase 9): implicated, IDA PMID:12687273; IDA PMID:17308115
- CADM1 (cell adhesion molecule 1): marker, IEP PMID:17009984; IEP PMID:15589594
- CCND1 (cyclin D1): implicated, IAGP PMID:18355450
- CCNE1 (cyclin E1): marker, IEP PMID:16538218
- CCNG1 (cyclin G1): marker, IEP PMID:16845792
- CD44 (CD44 molecule (IN blood group)): marker, IEP PMID:17464868; IEP PMID:16998464
- CD46 (CD46 molecule): marker, IEP PMID:9358772
- CDH1 (cadherin 1): implicated, IDA PMID:17894941
- CDK2 (cyclin dependent kinase 2): marker, IEP PMID:18299147
- CDK4 (cyclin dependent kinase 4): marker, IEP PMID:18301453 | implicated, IDA PMID:11311493
- CDKN1A (cyclin dependent kinase inhibitor 1A): marker, IEP PMID:18203777
- CDKN1B (cyclin dependent kinase inhibitor 1B): marker, IEP PMID:18301453
- CDKN2A (cyclin dependent kinase inhibitor 2A): implicated, IMP PMID:17369842 | marker, IEP PMID:17415114; IEP PMID:16415792
- CDKN2B (cyclin dependent kinase inhibitor 2B): marker, IEP PMID:17632454
- CHEK2 (checkpoint kinase 2): marker, IEP PMID:18299147
- CTNNA1 (catenin alpha 1): marker, IEP PMID:11161853
- CTNNB1 (catenin beta 1): marker, IEP PMID:15863126
- DNMT1 (DNA methyltransferase 1): marker, IEP PMID:17196739
- DNMT3B (DNA methyltransferase 3 beta): implicated, IAGP PMID:23677709 | marker, IEP PMID:22330137
- EGFR (epidermal growth factor receptor): marker, IEP PMID:17465227
- ERBB2 (erb-b2 receptor tyrosine kinase 2): marker, IEP PMID:16157365; IEP PMID:17465227
- ERBB3 (erb-b2 receptor tyrosine kinase 3): marker, IEP PMID:17465227
- ERBB4 (erb-b2 receptor tyrosine kinase 4): marker, IEP PMID:17465227
- FANCF (FA complementation group F): implicated, IDA PMID:15126331
- FASLG (Fas ligand): marker, IEP PMID:17433060
- FGFR2 (fibroblast growth factor receptor 2): marker, IEP PMID:17306351
- FGFR3 (fibroblast growth factor receptor 3): implicated, IAGP
- FHIT (fragile histidine triad diadenosine triphosphatase): implicated, IAGP PMID:16115913; IAGP PMID:17467893
- FLT1 (fms related receptor tyrosine kinase 1): marker, IEP PMID:17306351
- HDAC1 (histone deacetylase 1): marker, IEP PMID:19147762
- HDAC2 (histone deacetylase 2): marker, IEP PMID:19147762
- HDAC6 (histone deacetylase 6): marker, IEP PMID:19147762
- HLA-DRB1 (major histocompatibility complex, class II, DR beta 1): implicated, IAGP PMID:10755413; IAGP PMID:12447731; IAGP PMID:19272325
- HRAS (HRas proto-oncogene, GTPase): marker, IEP PMID:14984964
- IGFBP3 (insulin like growth factor binding protein 3): marker, IEP PMID:14675666
- KDR (kinase insert domain receptor): marker, IEP PMID:11218896
- KRAS (KRas proto-oncogene, GTPase): implicated, IAGP PMID:14984964
- MGP (matrix Gla protein): marker, IEP PMID:17960611
- MLH1 (mutL homolog 1): marker, IEP PMID:15807307
- MMP2 (matrix metallopeptidase 2): marker, IEP PMID:16619570
- MSH2 (mutS homolog 2): marker, IEP PMID:15807307; IEP PMID:17596548
- PHB1 (prohibitin 1): marker, IEP PMID:16426920
- PTEN (phosphatase and tensin homolog): marker, IEP PMID:17672936 | implicated, IAGP PMID:17727244
- PTGS2 (prostaglandin-endoperoxide synthase 2): marker, IEP PMID:18565574
- RELA (RELA proto-oncogene, NF-kB subunit): marker, IEP PMID:16850495; IEP PMID:17098279
- SKP2 (S-phase kinase associated protein 2): marker, IEP PMID:19094580 | implicated, IAGP PMID:18559093
- ST14 (ST14 transmembrane serine protease matriptase): marker, IEP PMID:16021568
- STAT3 (signal transducer and activator of transcription 3): marker, IEP PMID:17311011
- TERC (telomerase RNA component): implicated, IAGP PMID:17054308
- TERT (telomerase reverse transcriptase): marker, IEP PMID:17644806
- THRB (thyroid hormone receptor beta): implicated, IAGP PMID:9462708
- TIMP3 (TIMP metallopeptidase inhibitor 3): implicated, IDA PMID:16736496; IMP PMID:17976707
- TOP2A (DNA topoisomerase II alpha): marker, IEP PMID:19347305
- TP73 (tumor protein p73): marker, IEP PMID:16818688; IEP PMID:11870517; IEP PMID:17504382
- TSPAN1 (tetraspanin 1): marker, IEP PMID:12115476
- VEGFA (vascular endothelial growth factor A): marker, IEP PMID:19783962; IEP PMID:19723043
- XIAP (X-linked inhibitor of apoptosis): marker, IEP PMID:18325467

Shown not to apply (1):
- FHIT : not implicated, IDA PMID:9462708

Further genes annotated to more specific terms (145):
ADAR ANG APEX1 API5P1 BAG1 BAK1 BAX BCL2 BCL2L1 BIRC2 BRCA1 BRIP1 BSG CASP3 CCL20 CCL22 CCNB1 CCND3 CCR4 CD274 CD55 CD82 CD9 CDC25A CDC25C
CDH13 CDK1 CIB1 CSF1R CTLA4 CXCR4 DLG1 EBAG9 EFEMP2 ERAP1 FANCA FGF7 FOS FOSL1 FOXP3 GSDMB GSTM1 GSTT1 H19 HLA-B HLA-DPB1 HLA-DQB1 HNRNPC HOXB13 HSPA8
IFNA6 IGF1R IL10 IL12B IL1B IL2 IL21 IL32 IL33R IL4 IL6 IL7 INSR INSRR KDM3A KIR2DS1 KIR2DS5 KIR3DS1 KLRK1 KMT2A KMT2E MAP2K3 MAP2K6 MDC1 MED4
MGMT MIR152 MIR20A MIR21 MIR31 MMP1 MMP13 MTHFR MX1 MYD88 NCR1 NDUFS6 NLRP1 NLRP3 NOTCH1 NOTCH2 NOTCH2NLB NOTCH2NLR NOTCH3 NRAS PDCD1 PDPN PGM3 PRKN PTGS1
PTK2 PTPN11 PTPN6 RASSF1 RB1 RHOH SERPINF1 SF3B4 SMAD2 SMAD3 SMAD4 SOS1 SPAG5 SPARC SPINK1 SRSF1 STK11 TAP1 TAP2 TFF1 TFRC TGFB1 TIMP2 TIMP4 TK1
TLR2 TLR3 TLR4 TLR7 TLR8 TLR9 TMBIM6 TMC6 TMC8 TNF TNFRSF10A TNFRSF18 TNFRSF4 TNFSF4 TP53 TP63 TSG101 TYMP XRCC1 ZFHX3

Disease: cervix disease
An uterine disease that is located in the cervix.
Identifier: DOID:2253
Synonyms: cervix diseases; uterine cervical disease; uterine cervical diseases
Parent terms: is a uterine disease
Child terms with annotated genes: cervicitis (2); Uterine Cervical Neoplasms (186)
